microRNA set: RP11-284M14.1
Species: Homo sapiens
Database: miEAA, NPInter mature

microRNAs (9):
- hsa-miR-1249-3p
- hsa-miR-192-3p
- hsa-miR-215-5p
- hsa-miR-3167
- hsa-miR-373-3p
- hsa-miR-520d-5p
- hsa-miR-670-5p
- hsa-miR-744-3p
- hsa-miR-876-5p
